GOBP_EYE_MORPHOGENESIS
Homo sapiens, MSigDB 2026.2.Hs, GO biological process

eye morphogenesis

Exact source: GO:0048592

Members (96):
- ABI2 (abl interactor 2)
- AGTPBP1 (ATP/GTP binding carboxypeptidase 1)
- ALDH1A3 (aldehyde dehydrogenase 1 family member A3)
- ATF4 (activating transcription factor 4)
- ATP8A2 (ATPase phospholipid transporting 8A2)
- BBS4 (Bardet-Biedl syndrome 4)
- C12orf57 (chromosome 12 open reading frame 57)
- CALB1 (calbindin 1)
- CEP290 (centrosomal protein 290)
- COL5A1 (collagen type V alpha 1 chain)
- COL5A2 (collagen type V alpha 2 chain)
- CRB1 (crumbs cell polarity complex component 1)
- CRB2 (crumbs cell polarity complex component 2)
- DLL1 (delta like canonical Notch ligand 1)
- DSCAM (DS cell adhesion molecule)
- DZANK1 (double zinc ribbon and ankyrin repeat domains 1)
- EFEMP1 (EGF-like fibulin extracellular matrix protein 1)
- EFNA5 (ephrin A5)
- EPHA2 (EPH receptor A2)
- FBN1 (fibrillin 1)
- FBN2 (fibrillin 2)
- FOXE3 (forkhead box E3)
- FOXF2 (forkhead box F2)
- FOXL2 (forkhead box L2)
- FOXN4 (forkhead box N4)
- FZD5 (frizzled class receptor 5)
- HIPK1 (homeodomain interacting protein kinase 1)
- HIPK2 (homeodomain interacting protein kinase 2)
- IFT122 (intraflagellar transport 122)
- KDM2B (lysine demethylase 2B)
- LCTL (lactase like)
- LHX1 (LIM homeobox 1)
- LRP5 (LDL receptor related protein 5)
- MEGF11 (multiple EGF like domains 11)
- MFAP2 (microfibril associated protein 2)
- MFAP5 (microfibril associated protein 5)
- MFSD2A (MFSD2 lysolipid transporter A, lysophospholipid)
- MYO7A (myosin VIIA)
- NF1 (neurofibromin 1)
- NIPBL (NIPBL cohesin loading factor)
- NKD1 (NKD inhibitor of Wnt signaling pathway 1)
- NRL (neural retina leucine zipper)
- OLFM3 (olfactomedin 3)
- PAX2 (paired box 2)
- PAX6 (paired box 6)
- PHACTR4 (phosphatase and actin regulator 4)
- PITX2 (paired like homeodomain 2)
- PITX3 (paired like homeodomain 3)
- PPP2R3A (protein phosphatase 2 regulatory subunit B''alpha)
- PROM1 (prominin 1)
- PROX1 (prospero homeobox 1)
- PROX2 (prospero homeobox 2)
- PTF1A (pancreas associated transcription factor 1a)
- PTPRM (protein tyrosine phosphatase receptor type M)
- RAB37 (RAB37, member RAS oncogene family)
- RARG (retinoic acid receptor gamma)
- RBP4 (retinol binding protein 4)
- RDH13 (retinol dehydrogenase 13)
- RORB (RAR related orphan receptor B)
- RP1 (RP1 axonemal microtubule associated)
- RPGR (retinitis pigmentosa GTPase regulator)
- RS1 (retinoschisin 1)
- SAMD11 (sterile alpha motif domain containing 11)
- SAMD7 (sterile alpha motif domain containing 7)
- SDK1 (sidekick cell adhesion molecule 1)
- SDK2 (sidekick cell adhesion molecule 2)
- SHROOM2 (shroom family member 2)
- SIX3 (SIX homeobox 3)
- SKI (SKI proto-oncogene)
- SOX11 (SRY-box transcription factor 11)
- SOX12 (SRY-box transcription factor 12)
- SOX4 (SRY-box transcription factor 4)
- SOX8 (SRY-box transcription factor 8)
- SOX9 (SRY-box transcription factor 9)
- STAT3 (signal transducer and activator of transcription 3)
- STAU2 (staufen double-stranded RNA binding protein 2)
- STRA6 (signaling receptor and transporter of retinol STRA6)
- TBX2 (T-box transcription factor 2)
- TDRD7 (tudor domain containing 7)
- TENM3 (teneurin transmembrane protein 3)
- TFAP2A (transcription factor AP-2 alpha)
- TFAP2B (transcription factor AP-2 beta)
- TH (tyrosine hydroxylase)
- THY1 (Thy-1 cell surface antigen)
- TOPORS (TOP1 binding arginine/serine rich protein, E3 ubiquitin ligase)
- TSKU (tsukushi, small leucine rich proteoglycan)
- TSPAN12 (tetraspanin 12)
- TULP1 (TUB like protein 1)
- TWIST1 (twist family bHLH transcription factor 1)
- VEGFA (vascular endothelial growth factor A)
- WNT16 (Wnt family member 16)
- WNT2 (Wnt family member 2)
- WNT2B (Wnt family member 2B)
- WNT5A (Wnt family member 5A)
- WNT9A (Wnt family member 9A)
- ZHX2 (zinc fingers and homeoboxes 2)
